Organism: Sus scrofa
Source: Gene Ontology annotations
Aspect: biological process
Evidence codes: IEA electronic annotation

Genes annotated directly (1):
- OTOP1 (otopetrin 1): involved in, IEA

GO term: swimming behavior
The response to external or internal stimuli that results in the locomotory process of swimming. Swimming is the self-propelled movement of an organism through the water.
Identifier: GO:0036269
Synonyms: swimming behaviour
Parent terms: is a locomotory behavior
